# neuronal outgrowth variant

Organism: Caenorhabditis elegans
Source: WormBase phenotype annotations

Any variation in the processes that govern the extension of neuronal projections.

Genes whose perturbation gives this phenotype (13):
- ceh-14 (LIM/homeobox protein ceh-14): (allele) WBPaper00042307
- ceh-24 (Homeobox protein ceh-24): (allele) WBPaper00050847
- dpy-17 (Cuticle collagen dpy-17): (allele) WB:WBVar00143004
- ehbp-1 (EH domain-binding protein 1): (allele) WBPaper00052994
- fmo-1 (Flavin-containing monooxygenase): (allele) WBPaper00052994
- fmo-4 (Flavin-containing monooxygenase): (allele) WBPaper00052994
- fmo-5 (Flavin-containing monooxygenase): (allele) WBPaper00052994
- mec-3 (Mechanosensory protein 3): (allele) WB:WBVar01473870
- plr-1 (putative E3 ubiquitin-protein ligase plr-1): (allele) WBPaper00044679
- snx-3 (Sorting nexin-3): (allele) WBPaper00040324
- unc-51 (Serine/threonine-protein kinase unc-51): (allele) WB:WBVar00143154
- unc-53 (Adapter protein unc-53;Calponin-homology (CH) domain-containing protein): (allele) WB:WBVar00143183
- unc-6 (Netrin unc-6): (allele) WB:WBVar00142950

Further genes annotated to more specific terms (260):
21ur-15583 apb-3 arf-5 asd-2 ast-1 atat-2 axl-1 B0041.5 B0041.8 bar-1 bub-1 C01G10.20 C01G10.21 C03E10.3 C08A9.3 C17F3.1 C25D7.19 C37A5.11 C48E7.7 cam-1 capg-1 ccar-1 cdh-4 cdk-8 ced-1
ced-10 ceh-10 ceh-13 ceh-17 ceh-99 cfz-2 cha-1 cic-1 ckr-1 col-99 cpn-1 ctl-1 ctl-3 cul-2 cup-2 cwn-1 cwn-2 D2007.2 daf-12 daf-2 ddr-2 delm-2 dex-1 dhs-9 dig-1
dpy-18 dpy-22 dsbn-1 dsh-1 eak-6 efn-4 egl-15 egl-2 egl-20 egl-44 egl-45 egl-46 egl-9 enu-3.1 enu-3.2 enu-3.3 enu-3.5 enu-3.6 epg-8 F26B1.8 F26E4.5 F34H10.1 F47B3.1 F47B3.6 F47G4.14
F56A11.14 fax-1 fbxb-93 fln-1 fmi-1 gei-1 gei-17 gex-2 gex-3 goa-1 grl-22 ham-3 hlh-16 hlh-3 hlh-8 hmg-3 hmr-1 homt-1 hse-5 hst-2 hst-3.2 hst-6 hum-7 ina-1 K06A4.15
kal-1 klu-2 lad-2 lbp-5 lem-3 let-355 let-49 let-526 let-60 lin-17 lin-23 lin-39 lin-44 lin-5 lin-59 lpd-3 mab-20 mab-9 madd-2 max-1 max-2 mdt-10 mdt-15 mdt-18 mdt-21
mdt-8 mec-12 mec-15 mec-17 mec-7 mig-10 mig-15 mig-2 mig-5 mnm-2 mnm-6 mnm-7 nas-5 nck-1 nid-1 odr-10 pag-3 pak-1 pde-6 pha-2 plx-2 ppm-1.A pqn-20 prkl-1 pry-1
pst-1 ptp-3 pxn-2 R06C1.15 rac-2 rack-1 rax-2 rax-3 rax-4 rax-5 rax-6 rga-8 rhgf-1 rig-6 rin-1 rnp-6 rpl-17 rpm-1 sax-1 sax-2 sax-3 sax-5 sax-6 sax-9 sdn-1
sem-4 set-25 slc-25A42 slt-1 smd-1 sod-3 spat-3 spon-1 srf-4 srf-8 srf-9 strd-1 sup-17 sur-2 syd-1 syd-2 syd-9 sys-1 syx-16 T04C9.2 T08B2.12 T15D6.9 T16G1.5 T24D1.3 T28A8.3
tax-4 tba-1 tbb-1 tbb-2 ten-1 tir-1 trpp-8 unc-10 unc-101 unc-104 unc-116 unc-129 unc-13 unc-130 unc-14 unc-17 unc-2 unc-20 unc-25 unc-27 unc-30 unc-33 unc-34 unc-39 unc-40
unc-44 unc-5 unc-70 unc-71 unc-73 unc-75 unc-76 unc-86 unc-95 vab-1 vab-3 vang-1 vem-1 vhl-1 W03A5.1 W03D8.8 wrm-1 wsp-1 wve-1 wwp-1 Y105E8B.9 Y106G6A.4 Y106G6H.8 Y18D10A.21 Y32F6B.8
Y34D9A.3 Y37H9A.1 Y55D5A.1 Y56A3A.2 Y62F5A.11 Y62F5A.12 ZC262.7 ZC581.9 zfr-1 zig-4

Identifier: WBPhenotype:0000572
Parent terms: is a neuron development variant
Child terms with annotated genes: axon outgrowth variant (259); anterior posterior neurite growth variant (9); ectopic neurite outgrowth (34)
